# positive regulation of vascular associated smooth muscle contraction

Organism: Mus musculus
Source: Gene Ontology annotations
Aspect: biological process
Evidence codes: IEA electronic annotation; IMP mutant phenotype; ISO sequence orthology

Any process that activates or increases the frequency, rate or extent of vascular smooth muscle contraction.

Genes annotated directly (4):
- Chrm3 (cholinergic receptor, muscarinic 3, cardiac): involved in, ISO
- Oxgr1 (oxoglutarate (alpha-ketoglutarate) receptor 1): involved in, IEA; ISO
- Mylk (myosin, light polypeptide kinase): involved in, IMP PMID:41791372
- Rhoa (ras homolog family member A): acts upstream of or within, IMP PMID:24335996

Identifier: GO:1904695
Synonyms: positive regulation of vascular smooth muscle contraction; up regulation of vascular smooth muscle contraction; up-regulation of vascular smooth muscle contraction; upregulation of vascular smooth muscle contraction
Parent terms: is a regulation of vascular associated smooth muscle contraction; is a positive regulation of vasoconstriction; is a positive regulation of smooth muscle contraction
Regulates: positively regulates vascular associated smooth muscle contraction
